Organism: Macaca mulatta
Source: Gene Ontology annotations
Aspect: molecular function
Evidence codes: IBA biological aspect of ancestor

Genes annotated directly (2):
- P2RY2: enables, IBA
- P2RY1: enables, IBA

GO term: A1 adenosine receptor binding
Binding to an A1 adenosine receptor.
Identifier: GO:0031686
Parent terms: is a adenosine receptor binding
